ventricular septal defect
Homo sapiens, Harmonizome dataset DISEASES Text-mining Gene-Disease Association Evidence Scores

A heart septal defect characterized by an opening in the interventricular septum, causing a shunt between ventricles. (Human Disease Ontology, DOID_1657)

Set type: disease
Association: gene-disease associations from automated text-mining of biomedical literature
Measurement: association by text-mining

Genes (289):
TBX1, GATA4, NKX2-5, ZFPM2, CLTCL1, BMP10, TBX5, CFC1, SLC35B2, DEFB135, UNCX, ISL1, MEF2C, HIC2, HOMEZ, TNNI3, COX16, GATA6, DEFB134, CA5B, MYL12B, GDF1, UBTD2, MESP1, ZNF74,
ATRNL1, KLF10, TLL1, VANGL2, PITX2, EXD2, MECOM, CITED2, NFATC1, HAND1, ADAM21, SUSD6, BLVRA, SLC39A9, TBX2, LIMS1, PTCH1, SLN, ADAM19, SNRPA1, RMND5A, TUBA8, DCAF5, FBXW11, SLC8A3,
TBX20, MYH10, NOTCH1, TOP3B, CCNL2, CPLX4, HEY2, B3GAT3, ADO, GALNT16, SLC36A3, HIRA, SYNJ2BP, TBX3, FGF8, SOX4, PTER, MYH4, RAB43, HCN4, RANBP17, HAND2, DVL2, IRX4, MCM8,
HOXC9, GJA1, TNNT2, MED13L, NPPA, MRTFB, ATE1, PCSK6, PLXNA2, DDX39A, LMBRD1, MID1, ARID2, MSX2, GJA5, CASZ1, EVC, PAGE5, MYH7, MSX1, FBN2, ASXL2, ZFPM1, WNT1, SOX11,
SMOC1, JAG1, EDN1, MYH6, TNNI2, ATRN, DVL1, MYOCD, NEIL2, CPLX1, TSPYL2, LEFTY1, ERH, SIVA1, BMP4, PBX2, ZIC3, CDC45, ACADM, NPPB, BMPR2, FABP3, GPX7, NODAL, PBX3,
SRSF5, NDST1, PGRMC1, HGS, CHD7, FOXH1, NR2F1, STPG1, GPR132, GIN1, SLC30A2, BMPR1A, APPL1, ACTN1, RYR2, CACNA1D, MAP6, ARR3, SEMA3C, MTRR, PIDD1, PLXNA1, CS, PFKL, DVL3,
NDE1, LRRC38, GNB1L, CHST3, EHMT1, CPB1, MIRLET7E, PAX3, BIN2, DSCAM, ABCC9, HSF4, GLI3, CDON, SRF, EVC2, TFAP2B, WRAP73, RRBP1, BMP5, PDS5B, NPAT, NOX5, IL10, FCN3,
SHOC2, RBFOX1, TEF, GATA5, KLHL17, MDH2, THBS4, PTF1A, MDH1, PLAGL1, NR2F2, NTRK3, RERE, SCO2, STK4, F8, SHF, IGBP1, DICER1, GRB10, BCAR1, TLX3, NPHP4, GJC1, SERPINC1,
ACAP3, FBLN1, IGLV3-10, PLN, SLC50A1, CD3E, SLC19A1, ZIC2, HNF1B, GOT2, CHRNA7, LCK, ACVR1, TGFBR1, NDRG2, OR6B2, INVS, DGCR8, NEDD4L, NEDD4, G6PC2, EPHB3, AGO2, CACNA1B, IGF1,
KRT83, ACE, ACOT13, HOXA1, SPRY1, NRGN, FGF9, MMP9, MKKS, PRB3, RGS4, MYEF2, RYR1, PTPRN2, HOXD13, ARHGEF16, ASPH, FDFT1, CLDN16, PDLIM1, EED, MTR, RPIA, CTF1, HAS2,
F7, HHEX, MED12, MYF5, AIP, UBR5, MTHFR, CR2, STAB2, CKM, JMJD6, MNX1, LRP6, AGTR1, TRPV6, STAT2, SIX3, ARID1A, SSR1, FGF10, TFAP2A, ID2, ROCK1P1, BANF1, HDAC4,
HDAC3, EP300, ROCK1, TAGLN, B3GAT1, NOG, SDC2, CREBBP, GPC3, RBFOX3, GRB2, TRIM37, MYOG, LCT
